Gene list: MLLT11
Organism: Homo sapiens
Source: Harmonizome dataset MSigDB Cancer Gene Co-expression Modules
Set type: co-expressed gene
Association: gene-gene associations by co-expression of genes across collections of microarray samples
Measurement: gene expression by microarray or RNA-seq
myeloid/lymphoid or mixed-lineage leukemia (trithorax homolog, Drosophila); translocated to, 11. The gene variously symbolized ALL1, HRX, or MLL located on 11q23 has been demonstrated to be fused with a number of translocation partners in cases of leukemia. t(1;11)(q21;q23) translocations that fused the MLL gene to a gene on chromosomal band 1q21 in 2 infants with acute myelomonocytic leukemia have been demonstrated. The N-terminal portion of the MLL gene is critical for leukemogenesis in translocations involving band 11q23. This gene encodes 90 amino acids. It was found to be highly expressed in the thymus but not in peripheral lymphoid tissues. In contrast to its restricted distribution in normal hematopoietic tissue, this gene was expressed in all leukemic cell lines tested. [provided by RefSeq, Jul 2008] (NCBI Entrez Gene Database, 10962)
Link: http://www.broadinstitute.org/gsea/msigdb/cards/GNF2_AF1Q

Genes (25):
- RTN1 (reticulon 1)
- STMN2 (stathmin 2)
- SOBP (sine oculis binding protein homolog)
- DYNC1I1 (dynein cytoplasmic 1 intermediate chain 1)
- DCLK1 (doublecortin like kinase 1)
- ADCY1 (adenylate cyclase 1)
- ANK2 (ankyrin 2)
- TUBB (tubulin beta class I)
- ATP9A (ATPase phospholipid transporting 9A)
- CLIP3 (CAP-Gly domain containing linker protein 3)
- GAD1 (glutamate decarboxylase 1)
- GNAO1 (G protein subunit alpha o1)
- KIF5C (kinesin family member 5C)
- STMN4 (stathmin 4)
- MYT1L (myelin transcription factor 1 like)
- PTPRD (protein tyrosine phosphatase receptor type D)
- KIF3C (kinesin family member 3C)
- ASTN1 (astrotactin 1)
- RALYL (RALY RNA binding protein like)
- INA (internexin neuronal intermediate filament protein alpha)
- MLLT11 (MLLT11 transcription factor 7 cofactor)
- CSPG5 (chondroitin sulfate proteoglycan 5)
- NCAN (neurocan)
- GAP43 (growth associated protein 43)
- GPM6A (glycoprotein M6A)
